Organism: Homo sapiens
Source: DGIdb

Targets (5):
- DHFR (dihydrofolate reductase): inhibitor; GuideToPharmacology
- HSD17B10 (hydroxysteroid 17-beta dehydrogenase 10): DTC
- NFE2L2 (NFE2 like bZIP transcription factor 2): DTC
- PTGS1 (prostaglandin-endoperoxide synthase 1): inhibitor; ChEMBL, TEND, TdgClinicalTrial
- PTGS2 (prostaglandin-endoperoxide synthase 2): inhibitor; ChEMBL, TEND, TTD, TdgClinicalTrial

Compound: DIFLUNISAL
